# deoxyribonucleotide biosynthetic process

Organism: Rattus norvegicus
Source: Gene Ontology annotations
Aspect: biological process
Evidence codes: IBA biological aspect of ancestor; IEA electronic annotation; ISO sequence orthology; ISS sequence or structural similarity

The chemical reactions and pathways resulting in the formation of a deoxyribonucleotide, a compound consisting of deoxyribonucleoside (a base linked to a deoxyribose sugar) esterified with a phosphate group at either the 3' or 5'-hydroxyl group of the sugar.

Genes annotated directly (4):
- Rrm2 (ribonucleotide reductase regulatory subunit M2): involved in, IEA; ISS; IBA; ISO
- Rrm2l1 (ribonucleotide reductase regulatory subunit M2 like 1): involved in, IEA
- Rrm2b (ribonucleotide reductase regulatory TP53 inducible subunit M2B): acts upstream of or within, ISO | involved in, IEA; IBA
- Rrm1 (ribonucleotide reductase catalytic subunit M1): involved in, IEA; IBA; ISO

Identifier: GO:0009263
Synonyms: deoxyribonucleotide anabolism; deoxyribonucleotide biosynthesis; deoxyribonucleotide formation; deoxyribonucleotide synthesis
Parent terms: is a biosynthetic process; is a deoxyribonucleotide metabolic process
